Organism: Homo sapiens
Source: Enrichr library lncHUB lncRNA Co-Expression
Set type: genes whose expression correlates most with the named gene across public RNA-seq samples
Resource: https://amp.pharm.mssm.edu/lnchub/

Genes (100):
- CTDSPL2 (CTD small phosphatase like 2)
- RC3H1 (ring finger and CCCH-type domains 1)
- ZNF510 (zinc finger protein 510)
- CCP110 (centriolar coiled-coil protein 110)
- MAP4K5 (mitogen-activated protein kinase kinase kinase kinase 5)
- ZNF26 (zinc finger protein 26)
- WDR27 (WD repeat domain 27)
- PNISR (PNN interacting serine and arginine rich protein)
- NOL8 (nucleolar protein 8)
- ZNF236 (zinc finger protein 236)
- ZNF445 (zinc finger protein 445)
- MGA (MAX dimerization protein MGA)
- ZNF621 (zinc finger protein 621)
- ZNF354B (zinc finger protein 354B)
- KRABD2 (KRAB domain containing 2)
- RFX7 (regulatory factor X7)
- SRSF11 (serine and arginine rich splicing factor 11)
- TCEANC2 (transcription elongation factor A N-terminal and central domain containing 2)
- CLHC1 (clathrin heavy chain linker domain containing 1)
- DMTF1 (cyclin D binding myb like transcription factor 1)
- CNTROB (centrobin, centriole duplication and spindle assembly protein)
- SMG1 (SMG1 nonsense mediated mRNA decay associated PI3K related kinase)
- SENP7 (SUMO specific peptidase 7)
- NKTR (natural killer cell triggering receptor)
- FAM76B (family with sequence similarity 76 member B)
- TSSK4 (testis specific serine kinase 4)
- NCBP3 (nuclear cap binding subunit 3)
- CCDC14 (coiled-coil domain containing 14)
- ZNF326 (zinc finger protein 326)
- CDRT15 (CMT1A duplicated region transcript 15)
- TRMT10B (tRNA methyltransferase 10B)
- CCDC15 (coiled-coil domain containing 15)
- KIAA0753 (KIAA0753)
- ZNF782 (zinc finger protein 782)
- TOP3A (DNA topoisomerase III alpha)
- NBPF10 (NBPF member 10)
- NBPF14 (NBPF member 14)
- RPAP2 (RNA polymerase II associated protein 2)
- ZNF18 (zinc finger protein 18)
- ZBTB26 (zinc finger and BTB domain containing 26)
- ATXN3 (ataxin 3)
- MAP2K4 (mitogen-activated protein kinase kinase 4)
- GPATCH2L (G-patch domain containing 2 like)
- BRWD1 (bromodomain and WD repeat domain containing 1)
- ANKRD61 (ankyrin repeat domain 61)
- TAS2R20 (taste 2 receptor member 20)
- SHPRH (SNF2 histone linker PHD RING helicase)
- ATAD2B (ATPase family AAA domain containing 2B)
- S100PBP (S100P binding protein)
- VPS13B (vacuolar protein sorting 13 homolog B)
- TAS2R31 (taste 2 receptor member 31)
- TAS2R19 (taste 2 receptor member 19)
- ZNF286A (zinc finger protein 286A)
- ULK2 (unc-51 like autophagy activating kinase 2)
- MYSM1 (Myb like, SWIRM and MPN domains 1)
- ZNF594 (zinc finger protein 594)
- ZNF624 (zinc finger protein 624)
- HAUS3 (HAUS augmin like complex subunit 3)
- ZNF700 (zinc finger protein 700)
- FLCN (folliculin)
- ARL17B (ARF like GTPase 17B)
- CCDC66 (coiled-coil domain containing 66)
- KIAA0586 (KIAA0586)
- NBPF19 (NBPF member 19)
- NCOR1 (nuclear receptor corepressor 1)
- SCO1 (synthesis of cytochrome C oxidase 1)
- ZNF81 (zinc finger protein 81)
- CEP97 (centrosomal protein 97)
- AGO3 (argonaute RISC catalytic component 3)
- ZNF852 (zinc finger protein 852)
- RICTOR (RPTOR independent companion of MTOR complex 2)
- ZRANB2 (zinc finger RANBP2-type containing 2)
- ELF2 (E74 like ETS transcription factor 2)
- TRMT13 (tRNA methyltransferase 13)
- HNRNPH1 (heterogeneous nuclear ribonucleoprotein H1)
- RBBP6 (RB binding protein 6, ubiquitin ligase)
- CEP295 (centrosomal protein 295)
- LRRC37A (leucine rich repeat containing 37A)
- ARL17A (ARF like GTPase 17A)
- CASP8AP2 (caspase 8 associated protein 2)
- DDX17 (DEAD-box helicase 17)
- SREK1 (splicing regulatory glutamic acid and lysine rich protein 1)
- AKAP10 (A-kinase anchoring protein 10)
- ZNF333 (zinc finger protein 333)
- TTC14 (tetratricopeptide repeat domain 14)
- ZNF141 (zinc finger protein 141)
- ZNF519 (zinc finger protein 519)
- TET2 (tet methylcytosine dioxygenase 2)
- ASH1L (ASH1 like histone lysine methyltransferase)
- BDP1 (BDP1 general transcription factor IIIB subunit)
- GID4 (GID complex subunit 4 homolog)
- PAXBP1 (PAX3 and PAX7 binding protein 1)
- CARF (calcium responsive transcription factor)
- TVP23C (trans-golgi network vesicle protein 23 homolog C)
- ARID2 (AT-rich interaction domain 2)
- OGT (O-linked N-acetylglucosamine (GlcNAc) transferase)
- ANKRD36B (ankyrin repeat domain 36B)
- ZBTB37 (zinc finger and BTB domain containing 37)
- PIGL (phosphatidylinositol glycan anchor biosynthesis class L)
- USP34 (ubiquitin specific peptidase 34)

Gene list: COX10-AS1
